LINC02759
Homo sapiens, Enrichr library lncHUB lncRNA Co-Expression

Set type: genes whose expression correlates most with the named gene across public RNA-seq samples
Resource: https://amp.pharm.mssm.edu/lnchub/

Genes (100):
A4GNT AKAIN1 ARC BEX2 C12orf75 C2CD4B CD44 CHGA CHGB CHRNA3 CHRNB4 CIMAP1A DDX24 EGR4 FAM47E FEV FNDC9 FRMD3 GCH1 GNG8 GPRASP1 GPRASP2 HHEX IFNA4 INSM1
IQCF2 IYD KCNAB1 KCNG4 KCNH5 KRT222 LIPG LITAFD MGAT4C MRAP2 MRGPRG MXRA7 NGB NTRK1 OMP OR10AG1 OR10C1 OR13C8 OR14J1 OR1S1 OR1S2 OR2A5 OR2AJ1 OR4X1 OR5A2
OR5AR1 OR5W2 OR6K6 OR8B12 OR8U3 PAK3 PCSK2 PDE8B PLPP3 RAB3C RGS16 RHBDD2 RIMBP2 SCG2 SCG5 SLC4A5 SLC6A2 SLC8A2 ST6GAL2 SUCNR1 SYT4 TAS2R16 TBX20 TG TH
TMIE TPBGL TSHR TTC8 USP17L10 USP17L11 USP17L12 USP17L13 USP17L17 USP17L18 USP17L19 USP17L20 USP17L21 USP17L22 USP17L23 USP17L24 USP17L25 USP17L26 USP17L27 USP17L28 USP17L29 USP17L30 USP17L5 VWA5B2 ZNF540
